# L-tryptophan catabolic process

Organism: Gallus gallus
Source: Gene Ontology annotations
Aspect: biological process
Evidence codes: IBA biological aspect of ancestor; IEA electronic annotation

The chemical reactions and pathways resulting in the breakdown of L-tryptophan.

Genes annotated directly (3):
- AFMID (arylformamidase): involved in, IEA; IBA
- IDO2 (indoleamine 2,3-dioxygenase 2): involved in, IEA; IBA
- KYNU (kynureninase): involved in, IEA; IBA

Genes annotated directly: involved in, IEA (4):
- HAAO (3-hydroxyanthranilate 3,4-dioxygenase)
- TDO2 (tryptophan 2,3-dioxygenase)
- KMO (kynurenine 3-monooxygenase)
- ACMSD (aminocarboxymuconate semialdehyde decarboxylase)

Identifier: GO:0006569
Synonyms: tryptophan breakdown; tryptophan catabolism; tryptophan degradation
Parent terms: is a amino acid catabolic process; is a aromatic amino acid catabolic process; is a indole-containing compound catabolic process; is a proteinogenic amino acid catabolic process
